IAA7 (AT3G23050)
Arabidopsis thaliana, AGRIS AtRegNet

Confirmed direct targets, PMID 25533953 (1):
PHB
